TOP6BL (Homo sapiens): relations recorded in MSigDB transcription factor motif sets

TOP6BL has its expression controlled by NR3C1; PAX4.